# combined oxidative phosphorylation deficiency 12

Organism: Xenopus tropicalis
Source: Alliance of Genome Resources disease annotations
Evidence codes: IEA electronic annotation

A combined oxidative phosphorylation deficiency characterized by infantile onset of hypotonia and delayed psychomotor development or developmental regression that has material basis in homozygous or compound heterozygous mutation in the EARS2 gene on chromosome 16p12.2.

Associated genes (1):
- ears2 (glutamyl-tRNA synthetase 2, mitochondrial): implicated via orthology, IEA based on EARS2 (Hsa)

Identifier: DOID:0111493
Synonyms: COXPD12; EARS2-RELATED CONDITION; EARS2-RELATED DISORDERS; leukoencephalopathy-thalamus and brainstem anomalies-high lactate syndrome; leukoencephalopathy with thalamus and brainstem involvement and high lactate; LTBL
Parent terms: is a autosomal recessive disease; is a combined oxidative phosphorylation deficiency; is a Leukoencephalopathies
